Organism: Homo sapiens
Source: ChEA3 tissue library, circulatory
Content: genes co-expressed with the factor in samples of this tissue

Co-expressed genes (300):
NANOG, NPFFR1, LRRC74B, ZNF713, RP11-111M22.2, TOGARAM2, CA5A, OPRD1, METTL21A, GPLD1, SAG, ZNF527, RSKR, ZNF674, EML6, PGBD4, KIR3DX1, CYP4F8, MCF2L2, SEC14L6, GIPR, FRRS1L, SH2D3A, AP003068.18, FBXO48,
KCNA7, HYKK, ANKS4B, ZNF556, FAM227A, PIAS2, RO60, ZNF660, CYP3A5, ZNF891, WDR31, KLHL33, ZNF566, CTC-281F24.3, ZNF382, LILRA2, TFAP4, SCIN, SUZ12P1, CHRNA7, FAM221A, ZNF101, ZNF273, ZNF383, MDM4,
ZNF493, TMEM266, NCMAP, SLC14A2, ZNF835, CYP1A2, MEIOC, ERBB3, RP11-307A17.2, RP11-10O17.1, TCEANC, SDK2, RHD, SEPTIN14, ABHD18, AC010287.1, PLA2G4D, C5AR2, RP5-1198O20.5, FBXO27, HCAR1, DMAC2L, NUGGC, ZNF121, UQCRHL,
SLC24A4, C3orf70, ZNF826P, KIF6, GPM6B, ZBTB8B, CDC20B, HYCC2, GCNT3, ZNF345, ZKSCAN3, TRIM72, PLXDC1, SFXN2, CEP43, CFAP97D1, AP4S1, CHST12, TCF23, HLA-DQA1, C12orf60, SLC4A5, UPB1, RP11-586D19.1, ZNF396,
ZNF969P, RC3H1, ZNF385C, TSPAN19, CCR4, ARIH1, MOGAT3, DENND2C, EXOSC6, VWA5B1, ADGRD2, RP11-231P20.2, ETNK1, TRAPPC2, SLC35E3, AC156455.2, ZC3H12D, SPIB, GPR83, RP11-762H8.2, AKAP5, RASSF6, GSTO2, CTCFL, GDAP2,
PTAFR, TMC4, FOXL2NB, TSLIG3C, CHDH, SLC27A5, CATSPER2, MYO15A, ZNF540, ZNF7, PRDM7, DISP2, SEC14L5, SPIRE2, ZNF652, XPNPEP3, ZNF568, SRARP, ETFBKMT, MMS22L, C15orf40, PTGES3L, TNRC6B, INAVA, CFAP68,
GPR85, ADGRF1, VENTX, TMEM33, CROCCP3, TRMT9B, SLC36A2, KCNJ14, ZNF385D, LRRC19, MYO18A, NEK5, ZNF662, TMEM213, SMYD4, PLA2G2D, PCDHGA8, RNF157, WDR17, ACVR2B, SRGAP1, KCNJ15, SFI1, DNAL1, ZBP1,
NT5DC3, GREB1, IZUMO1, TRIM13, ACSF3, TTYH1, CATSPERG, FZD3, ZNF766, CDKL1, ESR2, RFFL, ALG14, GYG2P1, HSPBAP1, PDE6A, ZNF793, ZNF320, BACH2, NCOA1, AC007040.11, RPS6KA5, AC000367.1, TMEM236, PLEKHA3,
ZCCHC8, RIC3, SLC30A4, FBXL20, C16orf54, CA5B, CDH7, ZNF268, ADCY2, FAM186A, ZNF431, SCAND2P, RIMS2, ZNF8, RPP14, ILDR2, ZNF430, GTF2IRD2, CSMD3, PTCHD1, NAPG, ZNF333, TRIM73, RP5-1000K24.2, GPM6A,
ASB3, SSTR2, RP11-1016B18.1, RNASEH2B, MYCBPAP, PTBP2, MARVELD3, PPM1K, CFAP92, MAP3K13, RP11-286N22.8, VDAC1P8, HOGA1, MRPL42, CTD-2521M24.4, CACNA1A, MTPAP, UBE3D, MACC1, FLVCR1, MAS1, ELAPOR1, MEFV, ATXN3, ZNF829,
ZNF738, ST8SIA1, BDH1, ATP1B2, SRGAP3, CNOT2, GANC, CNR2, ZNF774, SLC30A2, ZNF208, PHACTR1, CFAP107, NCALD, PSD4, MARVELD2, C1orf167, SPN, YWHAQP5, SHISAL2A, EIF4E, TLK1, CA6, AVIL, LGI1,
ZNF714, ABHD1, ZBTB8A, ZNG1C, WFDC1, PCBD2, NCAM1, PXYLP1, PAPOLG, WDR93, BCORP1, C3orf62, RP11-169L17.3, ZNF234, DUSP19, SPATA17, GDPGP1, UBE2W, NUBPL, COL19A1, ATP6V0A2, ASPA, CHST5, PDE1B, RP4-701O16.5

Transcription factor: ZNF665 (zinc finger protein 665)
